Disease: Rett syndrome
Species: Homo sapiens
Database: Orphanet rare diseases and associated genes
Description: A rare severe, X-linked, neurodevelopmental disorder characterized by rapid developmental regression in infancy, partial or complete loss of purposeful hand movements, loss of speech, gait abnormalities, and stereotypic hand movements, commonly associated with deceleration of head growth, severe intellectual disability, seizures, and breathing abnormalities. The disorder has a progressive clinical course and may associate various comorbidities including gastrointestinal diseases, scoliosis, and behavioral disorders.
Identifier: ORPHA:778
Parent terms: is a Rare pervasive developmental disorder; is a Monogenic disease with epilepsy; is a Motor stereotypies; is a Rare syndromic intellectual disability without multiple congenital anomalies/dysmorphic syndrome

Associated genes (1):
- MECP2 (methyl-CpG binding protein 2): disease-causing germline mutation(s), PMID:20301670
